Gallus gallus gallus: curated Gene Ontology annotations
Source: UniProt-GOA
Evidence codes: IDA direct assay; NAS non-traceable author statement

defense response to Gram-negative bacterium (biological process, GO:0050829)
- OVALX (Serpin domain-containing protein): involved in, IDA PMID:23615912

defense response to Gram-positive bacterium (biological process, GO:0050830)
- OVALX: involved in, IDA PMID:23615912

extracellular region (cellular component, GO:0005576)
- BD-9 (Beta-defensin-like domain-containing protein): located in, IDA (part of seminal fluid) PMID:25086240

heparin binding (molecular function, GO:0008201)
- OVALX: enables, IDA PMID:23615912

telomerase activity (molecular function, GO:0003720)
- TERT (Telomerase reverse transcriptase): enables, NAS PMID:15363846
